# NAT10

Organism: Homo sapiens
Source: Enrichr library huMAP
Set type: proteins that physically interact with the named protein or belong to its complex
Resource: http://proteincomplexes.org/

Genes (46):
- DDX24 (DEAD-box helicase 24)
- RSL1D1 (ribosomal L1 domain containing 1)
- GNL3 (G protein nucleolar 3)
- DHX57 (DExH-box helicase 57)
- ZC3H8 (zinc finger CCCH-type containing 8)
- GNL2 (G protein nucleolar 2)
- TSR1 (TSR1 ribosome maturation factor)
- SSB (small RNA binding exonuclease protection factor La)
- MYBBP1A (MYB binding protein 1a)
- RPL7 (ribosomal protein L7)
- RPS9 (ribosomal protein S9)
- RPL10A (ribosomal protein L10a)
- DHX30 (DExH-box helicase 30)
- RRP12 (ribosomal RNA processing 12 homolog)
- RPS8 (ribosomal protein S8)
- RPS13 (ribosomal protein S13)
- DDX21 (DExD-box helicase 21)
- RPS3A (ribosomal protein S3A)
- RPSA (ribosomal protein SA)
- FTSJ3 (FtsJ RNA 2'-O-methyltransferase 3)
- RPL10 (ribosomal protein L10)
- RPL6 (ribosomal protein L6)
- RPL7A (ribosomal protein L7a)
- HNRNPU (heterogeneous nuclear ribonucleoprotein U)
- NPM1 (nucleophosmin 1)
- PPAN (peter pan homolog)
- RPL3 (ribosomal protein L3)
- CCDC137 (coiled-coil domain containing 137)
- YBX1 (Y-box binding protein 1)
- RPS3 (ribosomal protein S3)
- RPS15A (ribosomal protein S15a)
- LARP1 (La ribonucleoprotein 1, translational regulator)
- RPS5 (ribosomal protein S5)
- RPS24 (ribosomal protein S24)
- RPS19 (ribosomal protein S19)
- POP1 (POP1 ribonuclease P/MRP subunit)
- NOP58 (NOP58 ribonucleoprotein)
- RPS15 (ribosomal protein S15)
- SRPK1 (SRSF protein kinase 1)
- RPL23A (ribosomal protein L23a)
- LYAR (Ly1 antibody reactive)
- BRIX1 (biogenesis of ribosomes BRX1)
- HP1BP3 (heterochromatin protein 1 binding protein 3)
- RPL13 (ribosomal protein L13)
- NOP16 (NOP16 nucleolar protein)
- RPL17 (ribosomal protein L17)
